GO term: neuron projection organization
Species: Macaca mulatta
Database: Gene Ontology annotations
Description: A process that is carried out at the cellular level which results in the assembly, arrangement of constituent parts, or disassembly of a prolongation or process extending from a neuron, e.g. an axon, or a dendrite.
Identifier: GO:0106027
Parent terms: is a plasma membrane bounded cell projection organization
Child terms with annotated genes: vestibular receptor cell stereocilium organization (1); dendritic spine organization (15); neuron projection retraction (1); neuron projection maintenance (14)
Aspect: biological process
Evidence codes: IEA electronic annotation

Genes annotated directly (1):
- NEFH (neurofilament heavy chain): involved in, IEA

Further genes annotated to more specific terms (30):
- SHANK3 (SH3 and multiple ankyrin repeat domains 3)
- EPHB1 (EPH receptor B1)
- PICK1 (protein interacting with PRKCA 1)
- DLG4 (discs large MAGUK scaffold protein 4)
- EPHB3 (EPH receptor B3)
- ABCD1 (ATP binding cassette subfamily D member 1)
- CTNND2 (catenin delta 2)
- PLS1 (plastin 1)
- WNT7A (Wnt family member 7A)
- CHRNA7 (cholinergic receptor nicotinic alpha 7 subunit)
- NMNAT1 (nicotinamide nucleotide adenylyltransferase 1)
- DOCK10 (dedicator of cytokinesis 10)
- ZNF365 (zinc finger protein 365)
- MAP1A (microtubule associated protein 1A)
- ATP1A3 (ATPase Na+/K+ transporting subunit alpha 3)
- DCTN1 (dynactin subunit 1)
- PRNP (prion protein)
- ABCD2 (ATP binding cassette subfamily D member 2)
- SHANK1 (SH3 and multiple ankyrin repeat domains 1)
- APP (amyloid beta precursor protein)
- CDC42 (cell division cycle 42)
- PSEN1 (presenilin 1)
- INS (insulin)
- NMNAT2 (nicotinamide nucleotide adenylyltransferase 2)
- NMNAT3 (nicotinamide nucleotide adenylyltransferase 3)
- KIFBP (kinesin family binding protein)
- EPHB2 (EPH receptor B2)
- LGMN (legumain)
- TREM2 (triggering receptor expressed on myeloid cells 2)
- WASL (WASP like actin nucleation promoting factor)
